Organism: Homo sapiens
Source: Alliance of Genome Resources disease annotations
Evidence codes: IAGP association of genotype and phenotype

Associated genes (3):
- ADAMTS3 (ADAM metallopeptidase with thrombospondin type 1 motif 3): implicated, IAGP
- CCBE1 (collagen and calcium binding EGF domains 1): implicated, IAGP
- FAT4 (FAT atypical cadherin 4): implicated, IAGP

Disease: Hennekam syndrome
A lymphatic system disease characterized by he presence of intestinal lymphangiectasia, mental retardation, and characteristic facial anomalies. It is inherited in an autosomal recessive pattern. Most individuals with Hennekam syndrome have characteristic facial abnormalities, such as a flat face with accompanying puffy eyelids and hypertelorism; the nasal bridge is typically flat and the ears are typically small. Congenital extremity and genital lymphedema is present in most patients.
Identifier: DOID:0060366
Synonyms: generalized lymphatic dysplasia; Hennekam Lymphangiectasia Lymphedema Syndrome; Lymphangiectasies and lymphedema Hennekam type; lymphedema-lymphangiectasia-intellectual disability syndrome; lymphedem-lymphangiectasia-intellectual disability syndrome
Parent terms: is a syndrome; is a lymphedema; is a lymphatic system disease; is a Intestinal Lymphangiectasis; is a Craniofacial Abnormalities
